P02759 Pyridoxal 5 phosphate biosynthesis
Mus musculus, miEAA, miRWalk Pathways mature

microRNAs (1):
- mmu-miR-34b-5p
